Phenotype: resistance to chemicals: decreased (methylamine) (part 1 of 2)
Species: Saccharomyces cerevisiae S288C
Database: Saccharomyces Genome Database phenotype annotations
Parent terms: is a resistance to chemicals: decreased

Genes whose perturbation gives this phenotype (187):
- ACB1: null, homozygous diploid, competitive growth, 2-fold or greater sensitivity to methylamine treatment based on a fitness defect (FD) score signific PMID:34127714
- ADE6: null, homozygous diploid, competitive growth, 2-fold or greater sensitivity to methylamine treatment based on a fitness defect (FD) score signific PMID:34127714
- AIM22: null, homozygous diploid, competitive growth, 2-fold or greater sensitivity to methylamine treatment based on a fitness defect (FD) score signific PMID:34127714
- AIM26: null, homozygous diploid, competitive growth, 2-fold or greater sensitivity to methylamine treatment based on a fitness defect (FD) score signific PMID:34127714
- APL4: null, homozygous diploid, competitive growth, 2-fold or greater sensitivity to methylamine treatment based on a fitness defect (FD) score signific PMID:34127714
- APM1: null, homozygous diploid, competitive growth, 2-fold or greater sensitivity to methylamine treatment based on a fitness defect (FD) score signific PMID:34127714
- APM3: null, homozygous diploid, competitive growth, 2-fold or greater sensitivity to methylamine treatment based on a fitness defect (FD) score signific PMID:34127714
- APS1: null, homozygous diploid, competitive growth, 2-fold or greater sensitivity to methylamine treatment based on a fitness defect (FD) score signific PMID:34127714
- ARF1: null, homozygous diploid, competitive growth, 2-fold or greater sensitivity to methylamine treatment based on a fitness defect (FD) score signific PMID:34127714
- ARG1: null, homozygous diploid, competitive growth, 2-fold or greater sensitivity to methylamine treatment based on a fitness defect (FD) score signific PMID:34127714
- ARG2: null, homozygous diploid, competitive growth, 2-fold or greater sensitivity to methylamine treatment based on a fitness defect (FD) score signific PMID:34127714
- ARG3: null, homozygous diploid, competitive growth, 2-fold or greater sensitivity to methylamine treatment based on a fitness defect (FD) score signific PMID:34127714
- ARG4: null, homozygous diploid, competitive growth, 2-fold or greater sensitivity to methylamine treatment based on a fitness defect (FD) score signific PMID:34127714
- ARG56: null, homozygous diploid, competitive growth, 2-fold or greater sensitivity to methylamine treatment based on a fitness defect (FD) score signific PMID:34127714
- ARP8: null, homozygous diploid, competitive growth, 2-fold or greater sensitivity to methylamine treatment based on a fitness defect (FD) score signific PMID:34127714
- BAS1 (Bas1p): null, homozygous diploid, competitive growth, 2-fold or greater sensitivity to methylamine treatment based on a fitness defect (FD) score signific PMID:34127714
- BCK1: null, homozygous diploid, competitive growth, 2-fold or greater sensitivity to methylamine treatment based on a fitness defect (FD) score signific PMID:34127714
- CCS1: null, homozygous diploid, competitive growth, 2-fold or greater sensitivity to methylamine treatment based on a fitness defect (FD) score signific PMID:34127714
- CCW12: null, homozygous diploid, competitive growth, 2-fold or greater sensitivity to methylamine treatment based on a fitness defect (FD) score signific PMID:34127714
- CCZ1: null, homozygous diploid, competitive growth, 2-fold or greater sensitivity to methylamine treatment based on a fitness defect (FD) score signific PMID:34127714
- CDC73: null, homozygous diploid, competitive growth, 2-fold or greater sensitivity to methylamine treatment based on a fitness defect (FD) score signific PMID:34127714
- CHS3: null, homozygous diploid, competitive growth, 2-fold or greater sensitivity to methylamine treatment based on a fitness defect (FD) score signific PMID:34127714
- CHS5: null, homozygous diploid, competitive growth, 2-fold or greater sensitivity to methylamine treatment based on a fitness defect (FD) score signific PMID:34127714
- CHS6: null, homozygous diploid, competitive growth, 2-fold or greater sensitivity to methylamine treatment based on a fitness defect (FD) score signific PMID:34127714
- CHS7: null, homozygous diploid, competitive growth, 2-fold or greater sensitivity to methylamine treatment based on a fitness defect (FD) score signific PMID:34127714
- CIT1: null, homozygous diploid, competitive growth, 2-fold or greater sensitivity to methylamine treatment based on a fitness defect (FD) score signific PMID:34127714
- COG6: null, homozygous diploid, competitive growth, 2-fold or greater sensitivity to methylamine treatment based on a fitness defect (FD) score signific PMID:34127714
- COG7: null, homozygous diploid, competitive growth, 2-fold or greater sensitivity to methylamine treatment based on a fitness defect (FD) score signific PMID:34127714
- COG8: null, homozygous diploid, competitive growth, 2-fold or greater sensitivity to methylamine treatment based on a fitness defect (FD) score signific PMID:34127714
- COQ6 (putative N,N-dimethylaniline monooxygenase COQ6): null, homozygous diploid, competitive growth, 2-fold or greater sensitivity to methylamine treatment based on a fitness defect (FD) score signific PMID:34127714
- COX5B: null, homozygous diploid, competitive growth, 2-fold or greater sensitivity to methylamine treatment based on a fitness defect (FD) score signific PMID:34127714
- DAL81: null, homozygous diploid, competitive growth, 2-fold or greater sensitivity to methylamine treatment based on a fitness defect (FD) score signific PMID:34127714
- DFG16: null, homozygous diploid, competitive growth, 2-fold or greater sensitivity to methylamine treatment based on a fitness defect (FD) score signific PMID:34127714
- DFP4: null, homozygous diploid, competitive growth, 2-fold or greater sensitivity to methylamine treatment based on a fitness defect (FD) score signific PMID:34127714
- DIA4: null, homozygous diploid, competitive growth, 2-fold or greater sensitivity to methylamine treatment based on a fitness defect (FD) score signific PMID:34127714
- DUF1: null, homozygous diploid, competitive growth, 2-fold or greater sensitivity to methylamine treatment based on a fitness defect (FD) score signific PMID:34127714
- ECM30: null, homozygous diploid, competitive growth, 2-fold or greater sensitivity to methylamine treatment based on a fitness defect (FD) score signific PMID:34127714
- END3: null, homozygous diploid, competitive growth, 2-fold or greater sensitivity to methylamine treatment based on a fitness defect (FD) score signific PMID:34127714
- ENV11: null, homozygous diploid, competitive growth, 2-fold or greater sensitivity to methylamine treatment based on a fitness defect (FD) score signific PMID:34127714
- ERD1: null, homozygous diploid, competitive growth, 2-fold or greater sensitivity to methylamine treatment based on a fitness defect (FD) score signific PMID:34127714
- ERG6: null, homozygous diploid, competitive growth, 2-fold or greater sensitivity to methylamine treatment based on a fitness defect (FD) score signific PMID:34127714
- FIR1: null, homozygous diploid, competitive growth, 2-fold or greater sensitivity to methylamine treatment based on a fitness defect (FD) score signific PMID:34127714
- FPS1: null, homozygous diploid, competitive growth, 2-fold or greater sensitivity to methylamine treatment based on a fitness defect (FD) score signific PMID:34127714
- GAS1: null, homozygous diploid, competitive growth, 2-fold or greater sensitivity to methylamine treatment based on a fitness defect (FD) score signific PMID:34127714
- GCN4: null, homozygous diploid, competitive growth, 2-fold or greater sensitivity to methylamine treatment based on a fitness defect (FD) score signific PMID:34127714
- GEP7: null, homozygous diploid, competitive growth, 2-fold or greater sensitivity to methylamine treatment based on a fitness defect (FD) score signific PMID:34127714
- GIC1 (Gic1p): null, homozygous diploid, competitive growth, 2-fold or greater sensitivity to methylamine treatment based on a fitness defect (FD) score signific PMID:34127714
- GRR1: null, homozygous diploid, competitive growth, 2-fold or greater sensitivity to methylamine treatment based on a fitness defect (FD) score signific PMID:34127714
- GUP1: null, homozygous diploid, competitive growth, 2-fold or greater sensitivity to methylamine treatment based on a fitness defect (FD) score signific PMID:34127714
- HHF1: null, homozygous diploid, competitive growth, 2-fold or greater sensitivity to methylamine treatment based on a fitness defect (FD) score signific PMID:34127714
- HOC1: null, homozygous diploid, competitive growth, 2-fold or greater sensitivity to methylamine treatment based on a fitness defect (FD) score signific PMID:34127714
- HTL1 (Htl1p): null, homozygous diploid, competitive growth, 2-fold or greater sensitivity to methylamine treatment based on a fitness defect (FD) score signific PMID:34127714
- IDP1: null, homozygous diploid, competitive growth, 2-fold or greater sensitivity to methylamine treatment based on a fitness defect (FD) score signific PMID:34127714
- IES2: null, homozygous diploid, competitive growth, 2-fold or greater sensitivity to methylamine treatment based on a fitness defect (FD) score signific PMID:34127714
- IES3 (Ies3p): null, homozygous diploid, competitive growth, 2-fold or greater sensitivity to methylamine treatment based on a fitness defect (FD) score signific PMID:34127714
- IES6: null, homozygous diploid, competitive growth, 2-fold or greater sensitivity to methylamine treatment based on a fitness defect (FD) score signific PMID:34127714
- ILM1: null, homozygous diploid, competitive growth, 2-fold or greater sensitivity to methylamine treatment based on a fitness defect (FD) score signific PMID:34127714
- ISA1: null, homozygous diploid, competitive growth, 2-fold or greater sensitivity to methylamine treatment based on a fitness defect (FD) score signific PMID:34127714
- ISA2: null, homozygous diploid, competitive growth, 2-fold or greater sensitivity to methylamine treatment based on a fitness defect (FD) score signific PMID:34127714
- IXR1: null, homozygous diploid, competitive growth, 2-fold or greater sensitivity to methylamine treatment based on a fitness defect (FD) score signific PMID:34127714
- KCS1: null, homozygous diploid, competitive growth, 2-fold or greater sensitivity to methylamine treatment based on a fitness defect (FD) score signific PMID:34127714
- KHA1: null, homozygous diploid, competitive growth, 2-fold or greater sensitivity to methylamine treatment based on a fitness defect (FD) score signific PMID:34127714
- LGE1: null, homozygous diploid, competitive growth, 2-fold or greater sensitivity to methylamine treatment based on a fitness defect (FD) score signific PMID:34127714
- LHP1: null, homozygous diploid, competitive growth, 2-fold or greater sensitivity to methylamine treatment based on a fitness defect (FD) score signific PMID:34127714
- LHS1: null, homozygous diploid, competitive growth, 2-fold or greater sensitivity to methylamine treatment based on a fitness defect (FD) score signific PMID:34127714
- LIP5 (lipoate synthase): null, homozygous diploid, competitive growth, 2-fold or greater sensitivity to methylamine treatment based on a fitness defect (FD) score signific PMID:34127714
- LSM6: null, homozygous diploid, competitive growth, 2-fold or greater sensitivity to methylamine treatment based on a fitness defect (FD) score signific PMID:34127714
- LSM7: null, homozygous diploid, competitive growth, 2-fold or greater sensitivity to methylamine treatment based on a fitness defect (FD) score signific PMID:34127714
- MAK10: null, homozygous diploid, competitive growth, 2-fold or greater sensitivity to methylamine treatment based on a fitness defect (FD) score signific PMID:34127714
- MAK3: null, homozygous diploid, competitive growth, 2-fold or greater sensitivity to methylamine treatment based on a fitness defect (FD) score signific PMID:34127714
- MCK1: null, homozygous diploid, competitive growth, 2-fold or greater sensitivity to methylamine treatment based on a fitness defect (FD) score signific PMID:34127714
- MON1: null, homozygous diploid, competitive growth, 2-fold or greater sensitivity to methylamine treatment based on a fitness defect (FD) score signific PMID:34127714
- MRP10: null, homozygous diploid, competitive growth, 2-fold or greater sensitivity to methylamine treatment based on a fitness defect (FD) score signific PMID:34127714
- MRPL23: null, homozygous diploid, competitive growth, 2-fold or greater sensitivity to methylamine treatment based on a fitness defect (FD) score signific PMID:34127714
- MRPL32: null, homozygous diploid, competitive growth, 2-fold or greater sensitivity to methylamine treatment based on a fitness defect (FD) score signific PMID:34127714
- MRPL49: null, homozygous diploid, competitive growth, 2-fold or greater sensitivity to methylamine treatment based on a fitness defect (FD) score signific PMID:34127714
- MRX1: null, homozygous diploid, competitive growth, 2-fold or greater sensitivity to methylamine treatment based on a fitness defect (FD) score signific PMID:34127714
- MRX15: null, homozygous diploid, competitive growth, 2-fold or greater sensitivity to methylamine treatment based on a fitness defect (FD) score signific PMID:34127714
- MSG5: null, homozygous diploid, competitive growth, 2-fold or greater sensitivity to methylamine treatment based on a fitness defect (FD) score signific PMID:34127714
- NAB6: null, homozygous diploid, competitive growth, 2-fold or greater sensitivity to methylamine treatment based on a fitness defect (FD) score signific PMID:34127714
- NBP2: null, homozygous diploid, competitive growth, 2-fold or greater sensitivity to methylamine treatment based on a fitness defect (FD) score signific PMID:34127714
- NMD2: null, homozygous diploid, competitive growth, 2-fold or greater sensitivity to methylamine treatment based on a fitness defect (FD) score signific PMID:34127714
- NPL3: null, homozygous diploid, competitive growth, 2-fold or greater sensitivity to methylamine treatment based on a fitness defect (FD) score signific PMID:34127714
- NPL6: null, homozygous diploid, competitive growth, 2-fold or greater sensitivity to methylamine treatment based on a fitness defect (FD) score signific PMID:34127714
- OPI3: null, homozygous diploid, competitive growth, 2-fold or greater sensitivity to methylamine treatment based on a fitness defect (FD) score signific PMID:34127714
- ORT1: null, homozygous diploid, competitive growth, 2-fold or greater sensitivity to methylamine treatment based on a fitness defect (FD) score signific PMID:34127714
- PAR32: null, homozygous diploid, competitive growth, 2-fold or greater sensitivity to methylamine treatment based on a fitness defect (FD) score signific PMID:34127714
- PAT1: null, homozygous diploid, competitive growth, 2-fold or greater sensitivity to methylamine treatment based on a fitness defect (FD) score signific PMID:34127714
- PCL6: null, homozygous diploid, competitive growth, 2-fold or greater sensitivity to methylamine treatment based on a fitness defect (FD) score signific PMID:34127714
- PEA2: null, homozygous diploid, competitive growth, 2-fold or greater sensitivity to methylamine treatment based on a fitness defect (FD) score signific PMID:34127714
- PEP3: null, homozygous diploid, competitive growth, 2-fold or greater sensitivity to methylamine treatment based on a fitness defect (FD) score signific PMID:34127714
- PEX28: null, homozygous diploid, competitive growth, 2-fold or greater sensitivity to methylamine treatment based on a fitness defect (FD) score signific PMID:34127714
- PFA4: null, homozygous diploid, competitive growth, 2-fold or greater sensitivity to methylamine treatment based on a fitness defect (FD) score signific PMID:34127714
- PHO2: null, homozygous diploid, competitive growth, 2-fold or greater sensitivity to methylamine treatment based on a fitness defect (FD) score signific PMID:34127714
